Compound: CANTHARIDIN
Species: Homo sapiens
Database: Probes & Drugs

Targets (10):
- MTOR (mechanistic target of rapamycin kinase): cellular pActivity 4.93
- LMNA (lamin A/C): biochemical pActivity 5.55
- CYP3A4 (cytochrome P450 family 3 subfamily A member 4): biochemical pActivity 5.5
- RORC (RAR related orphan receptor C): biochemical pActivity 4.95
- PMP22 (peripheral myelin protein 22): biochemical pActivity 4.67
- PPP2R1A (protein phosphatase 2 scaffold subunit Aalpha): biochemical pActivity 5.1
- BLM (BLM RecQ like helicase): biochemical pActivity 7.35
- MAPK1 (mitogen-activated protein kinase 1): biochemical pActivity 4.5
- KDM4E (lysine demethylase 4E): biochemical pActivity 4.4
- GMNN (geminin DNA replication inhibitor): biochemical pActivity 5.7
